Organism: Homo sapiens
Source: Enrichr library Rummagene signatures
Set type: gene sets mined from supplementary tables of open-access papers
Resource: https://rummagene.com/

Labelled up (20):
- CKS2 (CDC28 protein kinase regulatory subunit 2)
- GM2A (ganglioside GM2 activator)
- H2AZ1 (H2A.Z variant histone 1)
- JUND (JunD proto-oncogene, AP-1 transcription factor subunit)
- LITAF (lipopolysaccharide induced TNF factor)
- MT1X (metallothionein 1X)
- MT2A (metallothionein 2A)
- NUPR1 (nuclear protein 1, transcriptional regulator)
- RNF145 (ring finger protein 145)
- RPL36A (ribosomal protein L36a)
- RPL36AL (ribosomal protein L36a like)
- RPS27 (ribosomal protein S27)
- SAT1 (spermidine/spermine N1-acetyltransferase 1)
- SLC3A2 (solute carrier family 3 member 2)
- SLCO4A1 (solute carrier organic anion transporter family member 4A1)
- SQSTM1 (sequestosome 1)
- TPT1 (tumor protein, translationally-controlled 1)
- TPT1P8 (TPT1 pseudogene 8)
- UBTD2 (ubiquitin domain containing 2)
- UGCG (UDP-glucose ceramide glucosyltransferase)

Gene list: PMC10103953-media-10.xlsx-macrophages Up-Gene
Study: PMC10103953
